Set: colonic benign neoplasm
Species: Homo sapiens
Database: Harmonizome dataset DISEASES Text-mining Gene-Disease Association Evidence Scores
Description: An intestinal benign neoplasm that is located_in the colon. (Human Disease Ontology, DOID_235)
Set type: disease
Association: gene-disease associations from automated text-mining of biomedical literature
Measurement: association by text-mining

Genes (101):
PLEKHO1, NAALAD2, CCDC80, ZKSCAN3, TYMS, PTGS2, KIF18A, CEACAM5, ODC1, PAOX, SLC4A3, PRTN3, SRPK1, CTNNA2, IL17F, CLDN1, CLDN7, PPAT, RAB25, SMURF1, CEACAM6, CES2, CEACAM1, PCNA, SPN,
CDX2, KRT20, MLNR, MLH1, LSR, DCLK1, NFATC2, NOS2, MPO, TBCE, MIR19A, CLCN3, CNR2, MAPK3, VIP, CD44, MSH2, ZNF135, APC, RORC, OMG, FUT3, EREG, LIG1, SLC26A3,
TNF, TFF2, CXCL8, WNT2, PTGS1, ALOX5, ALPI, TJP1, KRT7, NMT1, KLK7, FEN1, PPARG, AXIN2, AREG, MUC2, TFF3, LGR5, SGK1, WNT1, ITGA6, APRT, ELAVL1, CAMK2G, PIK3CA,
SOD2, DNMT3B, SLC4A1, PPARD, CCND1, XIAP, NBPF10, IGF2R, CTSB, GAST, IKBKB, RDX, PTN, TLR5, E2F3, NFKBIA, WNT5A, MIR145, SLC17A5, TGFB1, ADCYAP1, MAPK1, FST, MSN, GPX1,
POMC
